DNA-binding transcription factor binding
Escherichia coli K-12, Gene Ontology annotations

Binding to a DNA-binding transcription factor, a protein that interacts with a specific DNA sequence (sometimes referred to as a motif) within the regulatory region of a gene to modulate transcription.

Identifier: GO:0140297
Parent terms: is a transcription factor binding
Aspect: molecular function
Evidence codes: IPI physical interaction

Genes annotated directly (4):
- bluF (blue light- and temperature-regulated antirepressor BluF): enables, IPI with bluR PMID:19240136; IPI with mlrA PMID:22783906
- recA (DNA recombination/repair protein RecA): enables, IPI with lexA PMID:2554312
- malK (maltose ABC transporter ATP binding subunit): enables, IPI with malT PMID:9822819
- malY (negative regulator of MalT activity/cystathionine beta-lyase): enables, IPI with malT PMID:10698925
